# GO0000339 rna cap binding

Organism: Homo sapiens
Source: miEAA, miRWalk GO mature

microRNAs (36):
- hsa-miR-615-3p
- hsa-miR-215-5p
- hsa-miR-7-5p
- hsa-miR-23b-3p
- hsa-miR-19b-3p
- hsa-miR-361-5p
- hsa-miR-141-3p
- hsa-miR-181b-5p
- hsa-miR-744-5p
- hsa-let-7a-5p
- hsa-miR-24-3p
- hsa-miR-10a-3p
- hsa-miR-98-5p
- hsa-let-7c-5p
- hsa-miR-15b-5p
- hsa-miR-221-3p
- hsa-miR-124-3p
- hsa-miR-17-5p
- hsa-miR-935
- hsa-miR-769-3p
- hsa-miR-34a-5p
- hsa-miR-421
- hsa-miR-155-5p
- hsa-miR-26b-5p
- hsa-let-7b-5p
- hsa-miR-378a-5p
- hsa-miR-375-3p
- hsa-miR-1-3p
- hsa-miR-192-5p
- hsa-miR-484
- hsa-miR-769-5p
- hsa-miR-16-5p
- hsa-let-7e-5p
- hsa-miR-93-3p
- hsa-miR-505-5p
- hsa-miR-145-5p
